No annotation - 12
Homo sapiens, Harmonizome dataset CM4AI U2OS Cell Map Protein Localization Assemblies

Set type: biological term
Association: protein-biological term associations from integrated AP-MS interactions and IF imaging
Measurement: association by data aggregation

Genes (20):
- ABCF3 (ATP binding cassette subfamily F member 3)
- AMDHD2 (amidohydrolase domain containing 2)
- DDX24 (DEAD-box helicase 24)
- ETV6 (ETS variant transcription factor 6)
- FKBP15 (FKBP prolyl isomerase family member 15)
- MAPK13 (mitogen-activated protein kinase 13)
- NCAPD2 (non-SMC condensin I complex subunit D2)
- NTPCR (nucleoside-triphosphatase, cancer-related)
- P2RX6 (purinergic receptor P2X 6)
- P3H3 (prolyl 3-hydroxylase 3)
- PFDN2 (prefoldin subunit 2)
- PLOD2 (procollagen-lysine,2-oxoglutarate 5-dioxygenase 2)
- RPAP2 (RNA polymerase II associated protein 2)
- SMAD2 (SMAD family member 2)
- TNFAIP1 (TNF alpha induced protein 1)
- VGLL3 (vestigial like family member 3)
- WASL (WASP like actin nucleation promoting factor)
- WDCP (WD repeat and coiled coil containing)
- ZNF397 (zinc finger protein 397)
- ZNF622 (zinc finger protein 622)
